Relations of Homo sapiens SLC38A3 in MSigDB transcription factor motif sets, through Pathway Commons

SLC38A3 has its expression controlled by AR; E2F1; ESRRA; FOXA1; FOXC1; FOXF2; FOXO1; FOXO3; FOXO4; JUN; LMO2; NF1; NFE2; NKX2-1; PAX4; REPIN1; SF1; TCF3; VDR; ZIC1.